Relations of Homo sapiens SPRY1 in MSigDB transcription factor motif sets, through Pathway Commons

SPRY1 has its expression controlled by ATF3; FOXA1; HNF4A; NF1; VSX1.